# HP_CARDIOVASCULAR_CALCIFICATION

Organism: Homo sapiens
Source: MSigDB 2026.2.Hs, Human Phenotype Ontology

Cardiovascular calcification. Abnormal calcification in the cardiovascular system. [https://orcid.org/0000-0002-0736-9199]

Members (43):
- ABCC6 (ATP binding cassette subfamily C member 6)
- ABCG5 (ATP binding cassette subfamily G member 5)
- ABCG8 (ATP binding cassette subfamily G member 8)
- ADAR (adenosine deaminase RNA specific)
- APOB (apolipoprotein B)
- B2M (beta-2-microglobulin)
- ENPP1 (ectonucleotide pyrophosphatase/phosphodiesterase 1)
- ERCC6 (ERCC excision repair 6, chromatin remodeling factor)
- ERCC8 (ERCC excision repair 8, CSA ubiquitin ligase complex subunit)
- FBN1 (fibrillin 1)
- GALNT3 (polypeptide N-acetylgalactosaminyltransferase 3)
- GATA5 (GATA binding protein 5)
- GBA1 (glucosylceramidase beta 1)
- HGD (homogentisate 1,2-dioxygenase)
- IFIH1 (interferon induced with helicase C domain 1)
- JAM2 (junctional adhesion molecule 2)
- LDLR (low density lipoprotein receptor)
- LDLRAP1 (low density lipoprotein receptor adaptor protein 1)
- LMNA (lamin A/C)
- LSM11 (LSM11, U7 small nuclear RNA associated)
- MTX2 (metaxin 2)
- MYORG (myogenesis regulating glycosidase)
- NAA60 (N-alpha-acetyltransferase 60, NatF catalytic subunit)
- NKX2-5 (NK2 homeobox 5)
- NOTCH1 (notch receptor 1)
- NT5E (5'-nucleotidase ecto)
- PCSK9 (proprotein convertase subtilisin/kexin type 9)
- PDGFB (platelet derived growth factor subunit B)
- PDGFRB (platelet derived growth factor receptor beta)
- RIGI (RNA sensor RIG-I)
- RNASEH2A (ribonuclease H2 subunit A)
- RNASEH2B (ribonuclease H2 subunit B)
- RNASEH2C (ribonuclease H2 subunit C)
- RNU7-1 (RNA, U7 small nuclear 1)
- ROBO4 (roundabout guidance receptor 4)
- SAMHD1 (SAM and HD domain containing deoxynucleoside triphosphate triphosphohydrolase 1)
- SLC20A2 (solute carrier family 20 member 2)
- SLC34A2 (solute carrier family 34 member 2)
- SMAD6 (SMAD family member 6)
- STAT1 (signal transducer and activator of transcription 1)
- TREX1 (three prime repair exonuclease 1)
- XPR1 (xenotropic and polytropic retrovirus receptor 1)
- ZMPSTE24 (zinc metallopeptidase STE24)

Exact source: HP:0011915
